Meckel syndrome 2
Caenorhabditis elegans, Alliance of Genome Resources disease annotations

A Meckel syndrome that has material basis in an autosomal recessive mutation of the TMEM216 gene on chromosome 11q12.2.

Identifier: DOID:0070116
Synonyms: Meckel-Gruber syndrome, type 2; Meckel syndrome type 2; MKS2
Parent terms: is a Meckel syndrome; is a polycystic kidney disease; is a Encephalocele; is a Ciliary Motility Disorders
Evidence codes: IEA electronic annotation

Associated genes (1):
- mks-2 (MecKel-Gruber Syndrome (MKS) homolog): implicated via orthology, IEA based on TMEM216 (Hsa)
